Organism: Homo sapiens
Source: Enrichr library ARCHS4 TFs Coexp
Set type: genes whose expression correlates most with the named gene across public RNA-seq samples
Resource: http://amp.pharm.mssm.edu/archs4

Genes (299):
ABCA2, ABR, ACAP3, ADCY1, ADORA1, AEBP1, AGAP3, AGPAT1, AIF1L, ANKH, ANKS1A, APLP1, APOD, APP, ARHGDIA, ARHGEF11, ARHGEF25, ARNT2, ASPNAT, ATN1, ATP13A2, ATP1A1, B3GAT1, BACE2, BCAS1,
BCL2L2, BIRC7, BRSK1, BSG, BTBD2, C10orf90, CABLES1, CADM4, CARNS1, CDH19, CDK18, CDK2, CDK2AP1, CENPB, CERCAM, CERS1, CHADL, CHPF, CHST1, CIC, CIT, CLCN7, CLSTN1, CNDP1, CNP,
CNTNAP1, COL11A2, COL22A1, COL9A3, CORO2B, CRLF1, CRTAP, CSAG1, CSAG3, CSPG4, CSRP1, CT45A1, CTSF, CTXND1, CYTH3, DAAM2, DAB2IP, DAG1, DBNDD2, DCT, DCTN1, DHH, DLG4, DMRT2, DNAJB2,
DNM1, EFHD1, ENTHD1, ERBB3, ERF, ERMN, ETV5, EXTL1, FA2H, FAIM2, FAM131B, FAM167B, FAM168A, FAM20C, FARP2, FGF1, FKBP10, FMN1, FMNL2, FOSL1, FOXD3, FRG2DP, GABBR1, GANAB, GAS7,
GDF1, GDI1, GFRA3, GGT7, GIPC1, GIT1, GNAO1, GNG7, GPR37, GPRC5B, GRIN1, GRIN2C, HAPLN2, HCN2, HIPK2, HMG20B, HR, IGSF11, IGSF8, IL13RA2, INTS1, ITIH5, ITIH6, ITPK1, ITPKB,
KCNJ10, KCNJ9, KIAA1549L, KIAA1755, KIF1A, KIFC2, KIRREL1, KLC2, L1CAM, LAMA4, LGALS3BP, LGI3, LGI4, LMNA, LMTK1, LOXL3, LTBP3, LYNX1, LZTS1, LZTS2, MAG, MAGEA11, MAGEA12, MAGEA2B, MAGEA3,
MAGEA4, MAGEC2, MAP3K11, MAP4, MAP6D1, MAPK8IP1, MAPK8IP3, MBP, MCAM, MCF2L, MELTF, METRN, MFSD12, MIA, MICAL3, MINK1, MITF, MLANA, MMP15, MMP17, MOBP, MOG, MT3, MTCL2, MTSS2,
MTURN, MYO5A, MYRF, NACC2, NCDN, NDRG2, NFIC, NFIX, NOMO1, NPAS2, NRP2, OBSL1, OPALIN, OTOR, PAGE5, PAQR4, PAQR6, PCDHGC3, PDLIM4, PHC2, PHLDA3, PHLDB1, PHYHIP, PIP5K1C, PKD1,
PKP4, PLEKHA4, PLEKHB1, PLEKHH1, PLEKHM2, PLOD1, PLOD3, PLP1, PLXNB3, PMEL, PMP22, PPFIBP1, PRKAR1B, PRKCSH, PRNP, PRR18, PTGDS, PTPA, PTPN23, PYGB, QDPR, RAI1, RALGDS, RHBDF1, RNF144A,
RP11-599J14.2, RP11-726G1.1, RTKN, RUSF1, RXRG, S100A1, S100B, SASH1, SCAF1, SCARF2, SCRIB, SDC3, SELENON, SEMA3B, SEPTIN4, SEPTIN8, SERPINE2, SH3GLB2, SH3PXD2A, SLC1A4, SLC23A2, SLC24A5, SLC25A23, SLC44A1, SLC45A2,
SLC4A2, SLC6A17, SLC6A8, SNCB, SORT1, SPRY4, SPTBN1, SPTBN4, SRCIN1, ST3GAL4, ST8SIA5, STXBP1, SYDE1, SYN1, SYNGR1, SYTL5, TBC1D16, TFAP2A, TGFA, THBS2, THRA, TIMP2, TMEM151A, TMEM235, TMEM278,
TNPO2, TNS2, TOM1L2, TP53INP2, TPPP, TRIM51, TRPV4, TSC22D4, TTYH2, TTYH3, TUBB4A, TYR, UBE2M, UCN2, UGT8, USF2, VAT1, VGF, VWA1, WBP2, WWTR1, ZC3H7B, ZCCHC24, ZDHHC8

Gene set: SOX10 human tf ARCHS4 coexpression
